GO term: fructose 6-phosphate aldolase activity
Species: Saccharomyces cerevisiae S288C
Database: Gene Ontology annotations
Description: Catalysis of the reaction: D-fructose-6-phosphate = dihydroxyacetone + D-glyceraldehyde-3-phosphate.
Identifier: GO:0097023
Parent terms: is a aldehyde-lyase activity
Aspect: molecular function
Evidence codes: EXP inferred from experiment; IEA electronic annotation

Genes annotated directly (1):
- YMR027W (putative methyltransferase): enables, EXP PMID:27322068; IEA
